Gene set: TG(22:5(7Z,10Z,13Z,16Z,19Z)/20:0/22:5(7Z,10Z,13Z,16Z,19Z))
Species: Homo sapiens
Database: Harmonizome dataset HMDB Metabolites of Enzymes
Link: http://www.hmdb.ca/metabolites/HMDB55816
Set type: metabolite
Association: protein-metabolite associations by manual literature curation
Measurement: association by literature curation

Genes (34):
- APOB (apolipoprotein B)
- SLC27A1 (solute carrier family 27 member 1)
- PNLIP (pancreatic lipase)
- CEL (carboxyl ester lipase)
- MOGAT1 (monoacylglycerol O-acyltransferase 1)
- PNLIPRP2 (pancreatic lipase related protein 2 (gene/pseudogene))
- MTTP (microsomal triglyceride transfer protein)
- MOGAT2 (monoacylglycerol O-acyltransferase 2)
- LIPF (lipase F, gastric type)
- CD36 (CD36 molecule (CD36 blood group))
- LIPC (lipase C, hepatic type)
- APOE (apolipoprotein E)
- MOGAT3 (monoacylglycerol O-acyltransferase 3)
- CETP (cholesteryl ester transfer protein)
- CES1 (carboxylesterase 1)
- PNLIPRP1 (pancreatic lipase related protein 1)
- LIPG (lipase G, endothelial type)
- PLB1 (phospholipase B1)
- APOA4 (apolipoprotein A4)
- PNPLA4 (patatin like domain 4, phospholipase and triacylglycerol lipase)
- CPT2 (carnitine palmitoyltransferase 2)
- APOA1 (apolipoprotein A1)
- APOC3 (apolipoprotein C3)
- P4HB (prolyl 4-hydroxylase subunit beta)
- PNPLA3 (patatin like domain 3, 1-acylglycerol-3-phosphate O-acyltransferase)
- DGAT2 (diacylglycerol O-acyltransferase 2)
- LIPA (lipase A, lysosomal acid type)
- APOA5 (apolipoprotein A5)
- CPT1B (carnitine palmitoyltransferase 1B)
- LIPE (lipase E, hormone sensitive type)
- DGAT1 (diacylglycerol O-acyltransferase 1)
- MGLL (monoglyceride lipase)
- LPL (lipoprotein lipase)
- CPT1A (carnitine palmitoyltransferase 1A)
